E4F1 (Homo sapiens): relations recorded in curated interaction databases

E4F1 interacts with ABT1 (IntAct/BioGRID) [PMID 28514442, 33961781]; ANP32A (IntAct/HPRD) [PMID 17557114]; ATM (BioGRID) [PMID 10608806]; ATR (BioGRID) [PMID 10608806]; C1QBP (IntAct/BioGRID) [PMID 28514442, 33961781]; CDKN2A (BioGRID/HPRD) [PMID 12446718]; CSNK2A1 (IntAct/BioGRID) [PMID 28514442, 33961781]; DAP3 (IntAct/BioGRID) [PMID 28514442, 33961781]; DDX21 (IntAct/BioGRID) [PMID 28514442, 33961781]; DDX27 (BioGRID) [PMID 33961781]; DKC1 (IntAct/BioGRID) [PMID 28514442]; DNAJB6 (IntAct) [PMID 32814053]; EFEMP1 (IntAct/BioGRID) [PMID 28514442, 33961781]; EHMT2 (BioGRID/HPRD) [PMID 16189514]; ELAVL4 (BioGRID) [PMID 33961781]; ESR1 (IntAct/BioGRID) [PMID 31527615]; FHL2 (BioGRID) [PMID 16652157, 33961781]; FOXB1 (IntAct/BioGRID) [PMID 25609649]; GATAD1 (BioGRID) [PMID 26841866]; GZF1 (IntAct/BioGRID) [PMID 28514442, 33961781]; H1-1 (IntAct/BioGRID) [PMID 28514442, 33961781]; H1-7 (BioGRID) [PMID 33961781]; H2AC11 (IntAct/BioGRID) [PMID 28514442]; H2AC13 (IntAct/BioGRID) [PMID 28514442]; H2AC15 (IntAct/BioGRID) [PMID 28514442].
E4F1 interacts with H2AC16 (IntAct/BioGRID) [PMID 28514442]; H2AC17 (IntAct/BioGRID) [PMID 28514442]; H4C1 (BioGRID) [PMID 30804502]; H4C11 (BioGRID) [PMID 30804502]; H4C12 (BioGRID) [PMID 30804502]; H4C13 (BioGRID) [PMID 30804502]; H4C14 (BioGRID) [PMID 30804502]; H4C15 (BioGRID) [PMID 30804502]; H4C16 (BioGRID) [PMID 30804502]; H4C2 (BioGRID) [PMID 30804502]; H4C3 (BioGRID) [PMID 30804502]; H4C4 (BioGRID) [PMID 30804502]; H4C5 (BioGRID) [PMID 30804502]; H4C6 (BioGRID) [PMID 30804502]; H4C8 (BioGRID) [PMID 30804502]; H4C9 (BioGRID) [PMID 30804502]; HDAC1 (IntAct/BioGRID) [PMID 12730668, 21666599]; HIC2 (IntAct/BioGRID) [PMID 28514442, 33961781]; HMGA2 (BioGRID) [PMID 14645522]; IFI16 (BioGRID) [PMID 31665637]; KLF11 (IntAct) [PMID 32814053]; KRI1 (BioGRID) [PMID 33961781]; KRTAP10-4 (IntAct/BioGRID) [PMID 25416956]; KRTAP10-7 (IntAct/BioGRID) [PMID 25416956]; LARP7 (IntAct/BioGRID) [PMID 28514442, 33961781].
E4F1 interacts with LNX1 (IntAct) [PMID 21666599]; LNX2 (IntAct) [PMID 21666599]; LTBP2 (BioGRID) [PMID 33961781]; LTBP4 (IntAct/BioGRID) [PMID 28514442, 33961781]; MOV10 (IntAct/BioGRID) [PMID 28514442]; MRPS10 (BioGRID) [PMID 33961781]; MRPS11 (IntAct/BioGRID) [PMID 28514442, 33961781]; MRPS18B (BioGRID) [PMID 33961781]; MRPS18C (IntAct/BioGRID) [PMID 28514442, 33961781]; MRPS2 (IntAct/BioGRID) [PMID 28514442, 33961781]; MRPS22 (IntAct/BioGRID) [PMID 28514442, 33961781]; MRPS23 (IntAct/BioGRID) [PMID 28514442, 33961781]; MRPS24 (IntAct/BioGRID) [PMID 28514442, 33961781]; MRPS25 (BioGRID) [PMID 33961781]; MRPS31 (IntAct/BioGRID) [PMID 28514442, 33961781]; MRPS33 (IntAct/BioGRID) [PMID 28514442, 33961781]; MRPS35 (IntAct/BioGRID) [PMID 28514442, 33961781]; MRPS5 (IntAct/BioGRID) [PMID 28514442, 33961781]; MRPS7 (IntAct/BioGRID) [PMID 28514442, 33961781]; MRPS9 (IntAct/BioGRID) [PMID 28514442, 33961781]; NOTCH2 (BioGRID) [PMID 33961781]; NSA2 (IntAct/BioGRID) [PMID 28514442]; NUP58 (IntAct) [PMID 32814053]; PARP1 (BioGRID) [PMID 33692124]; PRKDC (BioGRID) [PMID 10608806].
E4F1 interacts with PTCD3 (IntAct/BioGRID) [PMID 28514442, 33961781]; RAF1 (IntAct) [PMID 37045861]; RASSF1 (IntAct/BioGRID/HPRD) [PMID 14729613]; RB1 (BioGRID/HPRD) [PMID 10869426]; RBM28 (BioGRID) [PMID 33961781]; RPF1 (IntAct/BioGRID) [PMID 28514442, 33961781]; RPL17 (BioGRID) [PMID 33961781]; RPL19 (IntAct/BioGRID) [PMID 28514442, 33961781]; RPL26 (IntAct/BioGRID) [PMID 28514442, 33961781]; RPL26L1 (IntAct/BioGRID) [PMID 28514442, 33961781]; RPL3 (BioGRID) [PMID 33961781]; RPL36AL (IntAct/BioGRID) [PMID 28514442, 33961781]; RPS13 (BioGRID) [PMID 33961781]; RPS16 (IntAct/BioGRID) [PMID 28514442, 33961781]; RPS24 (IntAct/BioGRID) [PMID 28514442]; RPS27A (IntAct/BioGRID) [PMID 28514442, 33961781]; RPS3A (IntAct/BioGRID) [PMID 28514442]; RPS8 (IntAct/BioGRID) [PMID 28514442, 33961781]; SF3B1 (IntAct/BioGRID) [PMID 28514442]; SLC16A11 (IntAct) [PMID 28666119]; SMAD9 (BIND/IntAct/BioGRID/HPRD) [PMID 15231748]; SMARCA4 (BioGRID) [PMID 33692124]; SMARCD1 (BioGRID) [PMID 33692124]; STAU2 (IntAct/BioGRID) [PMID 28514442]; SURF6 (IntAct/BioGRID) [PMID 28514442, 33961781].
E4F1 interacts with TP53 (BioGRID/HPRD) [PMID 10644996, 12446718, 16652157]; TRIM71 (IntAct/BioGRID) [PMID 28514442, 33961781]; UBE2O (IntAct/BioGRID) [PMID 28514442, 33961781]; UPF1 (IntAct/BioGRID) [PMID 28514442]; UPF2 (BioGRID) [PMID 15231747]; VWCE (IntAct/BioGRID) [PMID 28514442, 33961781]; XAGE1A (IntAct/BioGRID) [PMID 28514442]; XAGE1B (IntAct/BioGRID) [PMID 28514442]; YBX1 (IntAct/BioGRID) [PMID 28514442, 33961781]; YBX3 (IntAct/BioGRID) [PMID 28514442, 33961781]; ZBTB11 (IntAct/BioGRID) [PMID 28514442, 33961781]; ZBTB24 (IntAct/BioGRID) [PMID 28514442, 33961781]; ZC3H8 (IntAct/BioGRID) [PMID 28514442, 33961781]; ZCCHC9 (IntAct/BioGRID) [PMID 28514442]; ZEB1 (BioGRID) [PMID 34462429]; ZNF574 (IntAct/BioGRID) [PMID 28514442, 33961781]; ZNF579 (IntAct/BioGRID) [PMID 28514442, 33961781]; ZNF638 (IntAct/BioGRID) [PMID 28514442]; ZNF70 (IntAct/BioGRID) [PMID 28514442, 33961781]; ZNF770 (IntAct/BioGRID) [PMID 28514442, 33961781]; ZNF771 (IntAct/BioGRID) [PMID 28514442, 33961781]; ZSCAN25 (IntAct/BioGRID) [PMID 28514442, 33961781].